stomach (part 6 of 7)
Mus musculus, Alliance of Genome Resources curated wild-type expression

Identifier: EMAPA:17021
Parent terms: part of gut; part of foregut
Child terms with annotated genes: stomach mesenchyme (111); stomach epithelium (249); stomach mesentery (498); stomach vascular element (3); stomach glandular region (60); stomach proventricular region (76); stomach pyloric region (464); stomach fundus (463); stomach lumen (7); body of stomach (6); stomach cardiac region (8); stomach region (599); stomach wall (114); stomach muscularis externa (14); limiting ridge of stomach (1)
Aspect: anatomical structure
Further genes annotated only to more specific terms: 475

Genes expressed here, continued:
- Csrp2: (TS23, RNA in situ) PMID:21267068
- Cldn6: (TS23, RT-PCR) PMID:22275141
- Trpc5: (TS28, knock-in reporter) PMID:24194600
- Uchl5: (TS23, RNA in situ) PMID:21267068
- Mtap: (TS22, RNA in situ) PMID:14681479
- Gjb1: (TS27, nuclease S1) PMID:2060697; (TS28, nuclease S1) PMID:2060697
- Maob: (TS23, RNA in situ) PMID:21267068; (TS22, RNA in situ) PMID:14681479
- Irag1: (TS23, RNA in situ) PMID:21267068
- Nt5c1b: (TS28, knock-in reporter) PMID:24194600
- Idh3a: (TS22, RNA in situ) PMID:14681479; (TS22, RNA in situ) PMID:17626619
- Csnk1e (casein kinase 1, epsilon): (TS22, RNA in situ) PMID:14681479
- Ppp1r11: (TS28, northern) PMID:17342733; (TS28, RT-PCR) PMID:17342733
- Gfi1b: (TS28, knock-in reporter) PMID:24194600
- Plac8: (TS23, RNA in situ) PMID:21267068
- Slitrk5: (TS28, northern) PMID:14550773
- Zfp7: (TS23, RNA in situ) PMID:21267068
- Elovl5: (TS22, RNA in situ) PMID:14681479
- Pde4a: (TS22, RNA in situ) PMID:14681479
- Cyp2j6: (TS22, RNA in situ) PMID:14681479
- Slc5a3: (TS22, RNA in situ) PMID:14681479
- Nme6: (TS28, knock-in reporter) PMID:24194600; (TS22, RNA in situ) PMID:14681479
- Pgcka1 (PDCD10 and GCKIII kinases associated 1): (TS23, RNA in situ) PMID:21267068
- Man2b1 (mannosidase 2, alpha B1): (TS22, RNA in situ) PMID:14681479
- Irf6: (TS23, RNA in situ) PMID:21267068
- Zfp503: (TS22, RNA in situ) PMID:14681479
- Ints12: (TS28, knock-in reporter) PMID:24194600
- D1Pas1 (DNA segment, Chr 1, Pasteur Institute 1): (TS28, knock-in reporter) PMID:24194600
- Pdha1: (TS22, RNA in situ) PMID:14681479
- Hsd3b8: (TS22, RNA in situ) PMID:14681479
- Cdk5r1: (TS22, RNA in situ) PMID:14681479
- Prkcd: (TS21, immunohistochemistry) PMID:23305608
- Uncx: (TS22, RNA in situ) PMID:14681479
- Rhobtb2: (TS28, northern) PMID:12426103
- Ptpro: (TS28, RT-PCR)
- Unc13b: (TS28, knock-in reporter) PMID:24194600
- Ipo8: (TS28, knock-in reporter) PMID:24194600
- Gucy2g: (TS28, RT-PCR) PMID:14713286
- Mettl2: (TS22, RNA in situ) PMID:14681479
- Cobll1 (Cobl-like 1): (TS23, RNA in situ) PMID:21267068
- Cdk18: (TS28, northern) PMID:1437147
- Hs6st1: (TS22, RNA in situ) PMID:14681479; (TS23, RNA in situ) PMID:21267068
- Slc31a1: (TS22, RNA in situ) PMID:14681479
- Wdr4: (TS28, RT-PCR) PMID:10950928; (TS28, RT-PCR) PMID:12466854
- Txndc12: (TS22, RNA in situ) PMID:14681479
- Hyls1: (TS23, RNA in situ) PMID:15843405
- Ctsk: (TS28, RT-PCR) PMID:12652657
- Sertad4b: (TS22, RNA in situ) PMID:14681479
- Tmeff2 (transmembrane protein with EGF-like and two follistatin-like domains 2): (TS28, knock-in reporter) PMID:22828515
- Ndufa10: (TS22, RNA in situ) PMID:14681479
- Npr2: (TS22, RNA in situ) PMID:14681479
- Ptcd3 (pentatricopeptide repeat domain 3): (TS28, knock-in reporter) PMID:24194600
- Rptor: (TS28, knock-in reporter) PMID:24194600
- Nemf: (TS28, knock-in reporter) PMID:24194600
- Med28: (TS28, knock-in reporter) PMID:24194600
- Pcnx3: (TS28, knock-in reporter) PMID:24194600
- Ryk: (TS22, RNA in situ) PMID:14681479
- Hhex (hematopoietically expressed homeobox): (TS18, RT-PCR) PMID:16971476; (TS21, RT-PCR) PMID:16971476; 2 more
- Myo6 (myosin VI): (TS28, RT-PCR) PMID:28077597
- Cbr3: (TS28, RT-PCR) PMID:12466854; (TS22, RNA in situ) PMID:14681479
- Calcb (calcitonin-related polypeptide, beta): (TS28, knock-in reporter) PMID:24194600; (TS22, RNA in situ) PMID:14681479
- Pum2: (TS28, knock-in reporter) PMID:24194600
- Gpr37: (TS28, RT-PCR)
- Vhl: (TS21, RNA in situ) PMID:8521303; (TS24, RNA in situ) PMID:8521303
- Abhd14a: (TS28, RT-PCR) PMID:14667578
- Pcbd1: (TS23, RNA in situ) PMID:21267068
- Cd55b (CD55 molecule, decay accelerating factor for complement B): (TS23, RNA in situ) PMID:21267068
- H4c1: (TS28, RT-PCR) PMID:21605641; (TS27, RT-PCR) PMID:21605641
- Bex4: (TS28, RT-PCR) PMID:25143383; (TS23, RNA in situ) PMID:21267068; 1 more
- Tlk1: (TS28, knock-in reporter) PMID:24194600
- Fn1: (TS23, RNA in situ) PMID:21267068; (TS17, immunohistochemistry) PMID:8937746; 3 more
- Lims2: (TS25, RNA in situ) PMID:12651156
- Fzd4: (TS22, RNA in situ) PMID:14681479; (TS28, knock-in reporter) PMID:24194600
- Lima1: (TS28, knock-in reporter) PMID:24194600
- Stk17b: (TS28, RNA in situ) PMID:16517594
- Aspa: (TS22, RNA in situ) PMID:14681479
- Tmem14a: (TS28, knock-in reporter) PMID:24194600
- Hacl1: (TS28, knock-in reporter) PMID:24194600
- Tst: (TS22, RNA in situ) PMID:14681479; (TS28, knock-in reporter) PMID:24194600
- Vezt: (TS28, knock-in reporter) PMID:24194600
- Amigo3: (TS28, knock-in reporter) PMID:24194600
- Acp5: (TS26, RNA in situ) PMID:10853965
- Phf2: (TS22, RNA in situ) PMID:14681479
- Ncbp3: (TS28, knock-in reporter) PMID:24194600
- Smarcd2: (TS28, knock-in reporter) PMID:24194600
- Socs1: (TS28, knock-in reporter) PMID:24194600
- Krt13: (TS23, RNA in situ) PMID:21267068
- Rusc1: (TS23, RNA in situ) PMID:21267068
- Ep400: (TS28, knock-in reporter) PMID:24194600
- Sybu: (TS23, RNA in situ) PMID:21267068
- Zfp788: (TS22, RNA in situ) PMID:14681479
- Mbd6: (TS28, knock-in reporter) PMID:24194600
- Alg2: (TS28, knock-in reporter) PMID:24194600; (TS22, RNA in situ) PMID:14681479
- Cerk: (TS22, RNA in situ) PMID:14681479
- Cdk4: (TS22, RNA in situ) PMID:14681479
- Atp6v0a1: (TS22, RNA in situ) PMID:14681479
- Tbr1: (TS22, RNA in situ) PMID:14681479
- Aard: (TS28, knock-in reporter) PMID:24194600
- Wnt4: (TS22, RNA in situ) PMID:14681479
- Echs1: (TS22, RNA in situ) PMID:14681479
- Dusp10: (TS22, RNA in situ) PMID:14681479
- Ncald: (TS28, knock-in reporter) PMID:24194600
- Vip: (TS22, RNA in situ) PMID:14681479
- Gcat: (TS22, RNA in situ) PMID:14681479; (TS23, RNA in situ) PMID:21267068
- C1qtnf9 (C1q and tumor necrosis factor related protein 9): (TS28, RT-PCR) PMID:18787108
- Junb: (TS28, knock-in reporter) PMID:24194600
- Ehf: (TS25, RT-PCR) PMID:16971476; (TS28, RT-PCR) PMID:16971476
- Phkg2: (TS28, knock-in reporter) PMID:24194600
- Brpf1: (TS28, knock-in reporter) PMID:24646517
- Nme2: (TS22, RNA in situ) PMID:14681479
- Pard3b: (TS28, knock-in reporter) PMID:24194600
- Fzd6: (TS28, RT-PCR); (TS22, RNA in situ) PMID:14681479
- Lpar2: (TS28, northern) PMID:11313151
- Heg1: (TS28, knock-in reporter) PMID:24194600
- Ckb: (TS23, RNA in situ) PMID:21267068; (TS22, RT-PCR) PMID:16894625; 2 more
- Ogn: (TS28, knock-in reporter) PMID:24194600; (TS23, RNA in situ) PMID:21267068
- Emb: (TS23, RNA in situ) PMID:21267068
- Ptprh: (TS28, western) PMID:19170756; (TS28, northern) PMID:19170756
- Prelp: (TS28, knock-in reporter) PMID:24194600
- Mmadhc: (TS19, RNA in situ) PMID:21536470
- Cilk1: (TS28, knock-in reporter) PMID:24194600
- Ddost: (TS22, RNA in situ) PMID:14681479
- Hars1 (histidyl-tRNA synthetase 1): (TS22, RNA in situ) PMID:14681479
- Grem1: (TS22, RNA in situ) PMID:19877272
- Clca2: (TS28, RT-PCR)
- Wif1: (TS22, RNA in situ) PMID:14681479
- Ndufa9: (TS23, RNA in situ) PMID:21267068; (TS22, RNA in situ) PMID:14681479
- Lamc1 (laminin, gamma 1): (TS22, RNA in situ) PMID:14681479
- Pip5k1c: (TS28, knock-in reporter) PMID:24194600
- Runx1: (TS22, RNA in situ) PMID:7647375; (TS28, RT-PCR) PMID:12466854; 3 more
- Sephs2: (TS22, RNA in situ) PMID:14681479; (TS23, RNA in situ) PMID:21267068
- Gpc1: (TS23, RNA in situ) PMID:21267068
- Arhgef28: (TS28, knock-in reporter) PMID:24194600
- Tmem79 (transmembrane protein 79): (TS28, knock-in reporter) PMID:24194600
- Ralgps2: (TS23, RNA in situ) PMID:21267068
- Mmachc: (TS19, RNA in situ) PMID:21536470
- Ndrg2: (TS22, RNA in situ) PMID:14681479; (TS28, immunohistochemistry) PMID:16520977
- Pde12: (TS28, knock-in reporter) PMID:24194600
- Mtmr6: (TS22, RNA in situ) PMID:14681479
- Ephb2: (TS22, RNA in situ) PMID:14681479
- Slc25a21: (TS28, RT-PCR) PMID:19825180; (TS22, RNA in situ) PMID:14681479
- Mrps6: (TS28, RT-PCR) PMID:12466854
- Cavin3: (TS28, knock-in reporter) PMID:24194600
- Gast: (TS25, RT-PCR) PMID:15809042; (TS25, RT-PCR) PMID:26057579; 1 more
- Hnrnpdl: (TS22, RNA in situ) PMID:14681479
- Sv2c: (TS22, RNA in situ) PMID:14681479
- Ece2: (TS28, northern) PMID:10811845
- Cars1: (TS22, RNA in situ) PMID:14681479
- Cdh13: (TS22, RNA in situ) PMID:14681479; (TS22, RNA in situ) PMID:17953485
- Hoxa6: (TS18, RT-PCR) PMID:16971476; (TS20, RNA in situ); 4 more
- Col18a1: (TS28, knock-in reporter) PMID:24194600; (TS28, RT-PCR) PMID:12466854; 1 more
- Jam3 (junction adhesion molecule 3): (TS28, knock-in reporter) PMID:24194600
- Cdh19: (TS22, RNA in situ) PMID:14681479
- Stxbp2: (TS23, RNA in situ) PMID:21267068
- Kcna6: (TS23, RNA in situ) PMID:21267068
- Muc1: (TS25, RT-PCR) PMID:1425334; (TS25, RT-PCR) PMID:15809042; 5 more
- Nanog: (TS28, RT-PCR) PMID:15108323
- B3galt5: (TS28, RT-PCR) PMID:12466854; (TS28, RT-PCR)
- Nek1: (TS28, western) PMID:25030234
- Ankib1: (TS28, knock-in reporter) PMID:24194600
- Chrd: (TS22, RNA in situ) PMID:14681479
- Cd99: (TS28, northern) PMID:15978751
- Prdm10: (TS28, RT-PCR) PMID:20132732
- Ppp4r2: (TS28, knock-in reporter) PMID:24194600
- Mis18a: (TS28, RT-PCR) PMID:12466854; (TS22, RNA in situ) PMID:14681479
- Ivns1abp: (TS23, RNA in situ) PMID:21267068
- Ctnnb1: (TS22, RNA in situ) PMID:14681479
- Chrac1: (TS28, knock-in reporter) PMID:24194600
- Rgs2: (TS28, RT-PCR)
- Celsr2: (TS28, RT-PCR)
- Pdk1 (pyruvate dehydrogenase kinase, isoenzyme 1): (TS23, RNA in situ) PMID:21267068; (TS22, RNA in situ) PMID:14681479
- Adcy2: (TS22, RNA in situ) PMID:14681479
- Ramp2: (TS28, northern) PMID:10854696
- Rrm1: (TS28, knock-in reporter) PMID:24194600; (TS22, RNA in situ) PMID:14681479
- Vdac2: (TS22, RNA in situ) PMID:14681479
- H4c4: (TS27, RT-PCR) PMID:21605641; (TS28, RT-PCR) PMID:21605641
- Cldn5 (claudin 5): (TS23, RT-PCR) PMID:22275141
- Rabl2: (TS28, knock-in reporter) PMID:24194600
- Gtf2e2: (TS28, knock-in reporter) PMID:24194600
- Rilpl2: (TS28, knock-in reporter) PMID:24194600
- Stxbp5l: (TS28, knock-in reporter) PMID:24194600
- Mapk3: (TS22, RNA in situ) PMID:14681479
- Kcna1: (TS28, knock-in reporter) PMID:24194600
- Dse: (TS28, knock-in reporter) PMID:24194600
- Acsm3: (TS22, RNA in situ) PMID:14681479; (TS23, RNA in situ) PMID:21267068
- Zfp52 (zinc finger protein 52): (TS25, RT-PCR) PMID:16971476; (TS21, RT-PCR) PMID:16971476; 3 more
- Crabp1: (TS20, RT-PCR) PMID:15809042; (TS22, RNA in situ) PMID:14681479
- Hey2: (TS22, RT-PCR) PMID:16894625
- Gmppa: (TS28, northern) PMID:24035193
- Atp5po: (TS28, knock-in reporter) PMID:24194600; (TS28, RT-PCR) PMID:12466854
- Mccc1 (methylcrotonoyl-Coenzyme A carboxylase 1 (alpha)): (TS22, RNA in situ) PMID:14681479
- Nedd9: (TS23, RNA in situ) PMID:21267068
- Gtsf1l: (TS28, RT-PCR) PMID:17919994
- Nrcam (neuronal cell adhesion molecule): (TS22, RNA in situ) PMID:14681479
- Slc32a1: (TS22, RNA in situ) PMID:14681479
- Ctdspl: (TS28, knock-in reporter) PMID:24194600
- Map3k7 (mitogen-activated protein kinase kinase kinase 7): (TS28, knock-in reporter) PMID:24194600
- Gfod2: (TS28, knock-in reporter) PMID:24194600
- Rgmb: (TS23, RNA in situ) PMID:21267068
- Podxl2: (TS22, RNA in situ) PMID:15953540
- Neurod1: (TS22, RNA in situ) PMID:17953485; (TS22, RNA in situ) PMID:14681479
- Fbxo11: (TS28, knock-in reporter) PMID:24194600
- Rbm24: (TS28, RT-PCR) PMID:25313962
- Dnaja4: (TS28, knock-in reporter) PMID:24194600
- Dpy30: (TS23, RNA in situ) PMID:21267068
- Kdr: (TS21, knock-in reporter) PMID:10433823
- Bdp1: (TS22, RNA in situ) PMID:14681479
- Lce1f: (TS28, knock-in reporter) PMID:24194600
- Micos13: (TS28, knock-in reporter) PMID:24194600
- Prkaa2: (TS28, knock-in reporter) PMID:24194600
- Serpina5: (TS19, immunohistochemistry) PMID:20229239; (TS19, RNA in situ) PMID:20229239
- Rdx: (TS28, knock-in reporter) PMID:24194600
- Prpf18: (TS28, knock-in reporter) PMID:24194600
- Sema6d: (TS28, northern) PMID:14715272
- Prrx2: (TS22, RNA in situ) PMID:14681479; (TS24, RT-PCR) PMID:12713735
- Akr1d1: (TS28, knock-in reporter) PMID:24194600
- Lamp5 (lysosomal-associated membrane protein family, member 5): (TS23, RNA in situ) PMID:21267068
- Map3k2: (TS22, RNA in situ) PMID:14681479
- Aco2: (TS22, RNA in situ) PMID:17626619; (TS22, RNA in situ) PMID:14681479
- Polr2h: (TS28, knock-in reporter) PMID:24194600
- Pfkfb4: (TS28, knock-in reporter) PMID:24194600
- Kdm1b (lysine (K)-specific demethylase 1B): (TS22, RNA in situ) PMID:14681479
- Misp: (TS23, RNA in situ) PMID:21267068
- Cdc42: (TS27, immunohistochemistry) PMID:31410202; (TS28, knock-in reporter) PMID:24194600
- Cxcl12: (TS28, knock-in reporter) PMID:24194600; (TS22, RNA in situ) PMID:14681479
- Ros1 (Ros1 proto-oncogene, receptor tyrosine kinase): (TS27, RNase protection) PMID:1638975
- Ppm1k: (TS28, western) PMID:22589535
- Ntrk2: (TS28, knock-in reporter) PMID:24194600
- Apobec3: (TS22, RNA in situ) PMID:14681479
- Pou3f1: (TS22, RNA in situ) PMID:14681479
- Frem1: (TS28, RT-PCR) PMID:17462874
- Tubb6: (TS28, knock-in reporter) PMID:24194600
- Ackr3: (TS23, RNA in situ) PMID:21267068; (TS27, RNA in situ) PMID:21246655
- Polr3d: (TS22, RNA in situ) PMID:14681479
- Elf2: (TS22, RNA in situ) PMID:14681479
- Hspb7: (TS22, RNA in situ) PMID:14681479
- Impdh2: (TS22, RNA in situ) PMID:14681479
- Grhl2: (TS23, RNA in situ) PMID:21267068; (TS23, RNA in situ) PMID:16831572; 2 more
- Pipox: (TS22, RNA in situ) PMID:14681479
- Slc35d1: (TS28, knock-in reporter) PMID:24194600
- Adamts4: (TS28, RT-PCR)
- Scn9a (sodium channel, voltage-gated, type IX, alpha): (TS28, RT-PCR)
- Htr2a (5-hydroxytryptamine (serotonin) receptor 2A): (TS28, RT-PCR) PMID:10627607
- Kdm3a: (TS17, western) PMID:40468068
- Nefl: (TS23, RNA in situ) PMID:21267068
- Pomt1: (TS28, northern) PMID:15383666
- Dhfr: (TS22, RNA in situ) PMID:14681479
- Otud6b: (TS28, knock-in reporter) PMID:24194600
- Csrp1: (TS23, RNA in situ) PMID:21267068; (TS22, RNA in situ) PMID:14681479
- Mvk: (TS22, RNA in situ) PMID:14681479
- Strn3: (TS28, knock-in reporter) PMID:24194600
- Dars1: (TS22, RNA in situ) PMID:14681479
- Asah1: (TS22, RNA in situ) PMID:14681479
- Gls: (TS22, RNA in situ) PMID:14681479
- Clec7a: (TS23, RNA in situ) PMID:21267068
- Cacnb2: (TS28, knock-in reporter) PMID:24194600
- Dnajb3: (TS28, knock-in reporter) PMID:24194600
- Ntm: (TS22, RNA in situ) PMID:14681479
- Tnc (tenascin C): (TS25, northern) PMID:1717349; (TS28, northern) PMID:1717349
- Mid2: (TS22, RNA in situ) PMID:14681479; (TS22, RNA in situ) PMID:10400986
- Mir322 (microRNA 322): (TS26, RT-PCR) PMID:41213800; (TS22, RT-PCR) PMID:27512039
- Vim (vimentin): (TS22, RNA in situ) PMID:14681479
- Capn7: (TS28, RT-PCR)
- Naaladl2: (TS23, RNA in situ) PMID:21267068
- Ext2: (TS22, RNA in situ) PMID:14681479
- Sirt1: (TS22, immunohistochemistry) PMID:21054562
- Olfml3 (olfactomedin-like 3): (TS23, RNA in situ) PMID:21267068
- Fxyd3: (TS23, RNA in situ) PMID:21267068
- Usp42: (TS28, northern) PMID:16904385
- Eva1c (eva-1 homolog C): (TS22, RNA in situ) PMID:14681479; (TS28, RT-PCR) PMID:12466854
- Calb1: (TS23, RNA in situ) PMID:21267068
- Acap3: (TS28, RT-PCR) PMID:27330119; (TS28, western) PMID:27330119
- Mtf1: (TS28, knock-in reporter) PMID:24194600
- Taf1: (TS28, RT-PCR) PMID:22842574
- Chd4 (chromodomain helicase DNA binding protein 4): (TS28, knock-in reporter) PMID:24194600
- Top3a: (TS28, knock-in reporter) PMID:24194600
- Spr: (TS22, RNA in situ) PMID:14681479
- Bmpr1b: (TS17, RNA in situ) PMID:19393343
- Ifit1 (interferon-induced protein with tetratricopeptide repeats 1): (TS22, RNA in situ) PMID:14681479
- Igfbp3: (TS28, knock-in reporter) PMID:24194600; (TS20, RT-PCR) PMID:15809042
- Ndufa6: (TS22, RNA in situ) PMID:14681479
- Sbk1: (TS22, RNA in situ) PMID:14681479
- Snapin: (TS28, knock-in reporter) PMID:24194600
- Cst6: (TS28, RT-PCR) PMID:12393798
- Cldn9: (TS23, RT-PCR) PMID:22275141
- Psd: (TS28, northern) PMID:19494129; (TS23, RNA in situ) PMID:21267068
- Spast: (TS28, knock-in reporter) PMID:24194600; (TS22, RNA in situ) PMID:14681479
- Gdi2: (TS22, RNA in situ) PMID:14681479
- Zfp599: (TS23, RNA in situ) PMID:21267068
- Col6a4: (TS23, RNA in situ) PMID:21267068; (TS28, RT-PCR) PMID:21057832
- Cox5b: (TS22, RNA in situ) PMID:14681479
- Tars1 (threonyl-tRNA synthetase 1): (TS22, RNA in situ) PMID:14681479
- Dnaja1: (TS28, knock-in reporter) PMID:24194600
- Evi2b: (TS28, knock-in reporter) PMID:24194600
- Zbtb16: (TS20, RNA in situ) PMID:7623123; (TS22, RNA in situ) PMID:14681479; 1 more
- Gsc: (TS28, RT-PCR) PMID:9598346
- Ckmt2: (TS28, RT-PCR) PMID:24587121
- Cfap410: (TS28, RT-PCR) PMID:12466854; (TS22, RNA in situ) PMID:14681479
- Sox2: (TS17, immunohistochemistry) PMID:26440894; (TS24, RT-PCR) PMID:18577384; 6 more
- Amy: (TS23, northern) PMID:2294404; (TS22, northern) PMID:2294404
- Ylpm1: (TS28, knock-in reporter) PMID:24194600
- Hras (Hras proto-oncogene, GTPase): (TS19, RT-PCR) PMID:28117393; (TS24, RT-PCR) PMID:28117393; 3 more
- Slc7a2: (TS28, knock-in reporter) PMID:24194600; (TS28, RT-PCR) PMID:9334265
- B3galt2: (TS28, RT-PCR)
- Inpp5e: (TS28, knock-in reporter) PMID:24194600
- Kdm5b: (TS22, RNA in situ) PMID:14516692
- Psmc3 (proteasome (prosome, macropain) 26S subunit, ATPase 3): (TS22, RNA in situ) PMID:14681479
- Bbs10: (TS28, knock-in reporter) PMID:24194600
- Selenoh: (TS28, northern) PMID:17337453
- Med1: (TS28, northern) PMID:12093747
- Tkt: (TS22, RNA in situ) PMID:14681479
- Vps4a: (TS28, knock-in reporter) PMID:24194600
- Rab36: (TS28, knock-in reporter) PMID:24194600
- Sdk1: (TS25, northern) PMID:15213259
- Acap2: (TS28, RT-PCR) PMID:27330119
- Fgf13: (TS22, RNA in situ) PMID:14681479
- Nol6: (TS28, western) PMID:11895476
- Krt7: (TS23, RNA in situ) PMID:21267068
- Spint1: (TS28, RT-PCR) PMID:20152175
- Cldn24: (TS28, RT-PCR) PMID:21276448; (TS23, RT-PCR) PMID:22275141
- Pigf: (TS22, RNA in situ) PMID:14681479; (TS23, RNA in situ) PMID:21267068
- Fkbp8: (TS28, western) PMID:25077969
- Rexo2: (TS28, knock-in reporter) PMID:24194600
- Pmepa1 (prostate transmembrane protein, androgen induced 1): (TS28, knock-in reporter) PMID:24194600
- Hes1: (TS23, RNA in situ) PMID:21267068
- Gm20186: (TS22, RNA in situ) PMID:14681479
- Trpc6: (TS28, knock-in reporter) PMID:24194600
- Map3k12: (TS22, RNA in situ) PMID:14681479
- Yars2: (TS22, RNA in situ) PMID:14681479
- Ttr (transthyretin): (TS23, RNA in situ) PMID:21267068
- Fgf12: (TS22, RNA in situ) PMID:14681479
- Lama5: (TS23, RNA in situ) PMID:21267068; (TS28, knock-in reporter) PMID:24194600
- Pabpc1: (TS28, immunohistochemistry) PMID:30302808; (TS28, RT-PCR) PMID:15630085
- Creb3l3: (TS28, RT-PCR) PMID:18704925
- Acvrl1: (TS28, RT-PCR)
- Cttn: (TS28, knock-in reporter) PMID:24194600
- Ift22: (TS28, knock-in reporter) PMID:24194600
- Akt3: (TS27, western) PMID:16287854; (TS28, western) PMID:20665729
- Cldn2: (TS23, RT-PCR) PMID:22275141
- Xpo1: (TS22, RNA in situ) PMID:14681479
- Mrm3: (TS28, knock-in reporter) PMID:24194600
- Nt5c: (TS28, knock-in reporter) PMID:24194600
- 1700025G04Rik (RIKEN cDNA 1700025G04 gene): (TS23, RNA in situ) PMID:21267068
- Gusb: (TS22, RNA in situ) PMID:14681479
- Itih2: (TS23, RNA in situ) PMID:21267068
- Chrnb2: (TS22, RNA in situ) PMID:14681479
- Borcs6: (TS28, knock-in reporter) PMID:24194600
- Psen1: (TS28, knock-in reporter) PMID:24194600
- Aqp4: (TS23, RNA in situ) PMID:21267068
- Nek7: (TS28, knock-in reporter) PMID:24194600; (TS22, RNA in situ) PMID:14681479
- Fermt2: (TS28, northern) PMID:16876785; (TS23, RNA in situ) PMID:21267068
- Tpd52: (TS23, RNA in situ) PMID:21267068
- Gpc4: (TS23, RNA in situ) PMID:21267068
- Bola1 (bolA family member 1): (TS28, knock-in reporter) PMID:24194600
- Ppara: (TS22, RT-PCR) PMID:22154759; (TS27, RT-PCR) PMID:22154759; 3 more
- Tulp3: (TS28, knock-in reporter) PMID:24194600
- Scd3: (TS23, RNA in situ) PMID:21267068
- Mrpl39 (mitochondrial ribosomal protein L39): (TS28, RT-PCR) PMID:12466854
- Copg1: (TS22, RNA in situ) PMID:14681479
- Mlf1: (TS28, western) PMID:15116101
- Tmprss3: (TS28, RT-PCR) PMID:12393794
- Rmp64: (TS28, knock-in reporter) PMID:24194600
- Mir3099: (TS28, RT-PCR) PMID:21466694
- Hdac3: (TS28, RT-PCR) PMID:28077597
- H3c6: (TS28, RT-PCR) PMID:26159997
- Gc: (TS28, knock-in reporter) PMID:24194600
- Gabrb1 (gamma-aminobutyric acid type A receptor subunit beta 1): (TS22, RNA in situ) PMID:17953485; (TS22, RNA in situ) PMID:14681479
- mt-Co1: (TS28, northern) PMID:11585841
- Smad1: (TS22, RNA in situ) PMID:14681479
- Ca8: (TS23, RNA in situ) PMID:21267068; (TS22, RNA in situ) PMID:14681479; 1 more
- Osbpl6: (TS23, RNA in situ) PMID:21267068
- Rras2: (TS28, RT-PCR) PMID:22535521
- Sv2a: (TS22, RNA in situ) PMID:14681479
- Acly: (TS22, RNA in situ) PMID:14681479
- St6galnac4: (TS22, RNA in situ) PMID:14681479
- Dact1: (TS28, northern) PMID:16881060; (TS28, RT-PCR) PMID:24681206
- Gnpat: (TS22, RNA in situ) PMID:14681479
- Sumf1 (sulfatase modifying factor 1): (TS28, knock-in reporter) PMID:24194600
- Alg11: (TS28, knock-in reporter) PMID:24194600
- Ebf1: (TS22, RNA in situ) PMID:14681479
- Atp1a3: (TS22, RNA in situ) PMID:14681479
- Srprb: (TS28, knock-in reporter) PMID:24194600
- Ginm1: (TS28, knock-in reporter) PMID:24194600
- Map3k7cl: (TS28, RT-PCR) PMID:12466854
- Pex14: (TS22, RNA in situ) PMID:14681479
- Atf2: (TS28, knock-in reporter) PMID:24194600
- Impa1: (TS28, western) PMID:23205734; (TS22, RNA in situ) PMID:14681479
- Cldn16: (TS23, RT-PCR) PMID:22275141
- Pdlim4: (TS23, RNA in situ) PMID:21267068
- C1ql4: (TS28, RT-PCR) PMID:20525073
- Rgs5: (TS28, RT-PCR); (TS28, knock-in reporter) PMID:24194600; 1 more
- Fads1: (TS28, knock-in reporter) PMID:24194600
- Stk11: (TS25, RNA in situ) PMID:10381580
- Onecut3: (TS22, RT-PCR) PMID:11944891; (TS28, RT-PCR) PMID:11944891
- Cacna1c: (TS28, RT-PCR)
- Dlst: (TS22, RNA in situ) PMID:14681479; (TS22, RNA in situ) PMID:17626619
- Paxbp1 (PAX3 and PAX7 binding protein 1): (TS28, RT-PCR) PMID:12466854; (TS22, RNA in situ) PMID:14681479
- Sbno1: (TS28, knock-in reporter) PMID:24194600
- Slc38a7: (TS22, RNA in situ) PMID:14681479
- Gpnmb: (TS28, knock-in reporter) PMID:24194600
- Plekhg3: (TS23, RNA in situ) PMID:21267068
- Ccn4: (TS23, RNA in situ) PMID:21267068
- Lpar1: (TS28, northern) PMID:11313151; (TS28, RT-PCR) PMID:30622227; 1 more
- Ckmt1: (TS28, western) PMID:24587121; (TS22, RNA in situ) PMID:14681479; 1 more
- Tshz1: (TS23, RNA in situ) PMID:21267068
- Fzd3: (TS22, RNA in situ) PMID:14681479
- Edn3 (endothelin 3): (TS28, RT-PCR) PMID:10194519
- Gabpa: (TS28, northern) PMID:15656975; (TS28, RT-PCR) PMID:12466854; 2 more
- Dock7: (TS23, RNA in situ) PMID:21267068
- Zfp219: (TS23, RNA in situ) PMID:21267068; (TS28, RT-PCR) PMID:20940257
- Adck2 (aarF domain containing kinase 2): (TS28, knock-in reporter) PMID:24194600
- Frem2: (TS23, RNA in situ) PMID:21267068; (TS28, RT-PCR) PMID:17462874
- Cdh5 (cadherin 5): (TS22, RNA in situ) PMID:14681479
- Ms4a8a: (TS23, RNA in situ) PMID:21267068
- Ywhag (tyrosine 3-monooxygenase/tryptophan 5-monooxygenase activation protein, gamma polypeptide): (TS22, RNA in situ) PMID:14681479
- Fam217b: (TS28, knock-in reporter) PMID:24194600
- Phtf1: (TS28, knock-in reporter) PMID:24194600
- Tmem59: (TS23, RNA in situ) PMID:21267068
- Mrpl58: (TS28, knock-in reporter) PMID:24194600
- Pnpla1 (patatin-like phospholipase domain containing 1): (TS26, RT-PCR) PMID:28369476
- Tmem70: (TS23, RNA in situ) PMID:21267068
- Mrpl22: (TS28, knock-in reporter) PMID:24194600
- Rspo1: (TS28, knock-in reporter) PMID:24194600; (TS23, RNA in situ) PMID:17035101
- Stmn3: (TS22, RNA in situ) PMID:14681479
- Atp5mc2: (TS22, RNA in situ) PMID:14681479
- Epb41l4a (erythrocyte membrane protein band 4.1 like 4a): (TS23, RNA in situ) PMID:21267068; (TS28, knock-in reporter) PMID:24194600
- Naca: (TS28, RT-PCR) PMID:25313962
- Dtymk: (TS22, RNA in situ) PMID:14681479
- Primpol: (TS28, knock-in reporter) PMID:24194600
- Serpine2: (TS28, northern) PMID:8306878; (TS28, western) PMID:8306878; 1 more
- Sp5 (trans-acting transcription factor 5): (TS28, knock-in reporter) PMID:24194600
- Pofut2: (TS22, RNA in situ) PMID:14681479
- Baiap2: (TS28, knock-in reporter) PMID:24194600
- Mlycd: (TS22, RNA in situ) PMID:14681479
- Tox: (TS28, knock-in reporter) PMID:24194600; (TS23, RNA in situ) PMID:21267068
- Rara: (TS19, RNA in situ) PMID:10842077; (TS17, RNA in situ) PMID:10842077; 1 more
- Rock2: (TS28, northern) PMID:8772201; (TS28, RT-PCR) PMID:17606625
- Apln: (TS23, RNA in situ) PMID:21267068; (TS28, knock-in reporter) PMID:24194600
- Grin3a: (TS28, knock-in reporter) PMID:24194600
- Eno3: (TS22, RNA in situ) PMID:17626619; (TS22, RNA in situ) PMID:14681479
- Asb8: (TS28, knock-in reporter) PMID:24194600
- Retsat: (TS28, knock-in reporter) PMID:24194600
- Cacng4: (TS23, RNA in situ) PMID:21267068; (TS28, RT-PCR)
- Gpr87: (TS28, knock-in reporter) PMID:24194600
- Cytl1: (TS28, RT-PCR) PMID:32736681
- Mab21l1: (TS23, RNA in situ) PMID:16632597
- Mcrs1: (TS28, knock-in reporter) PMID:24194600
- Acox1: (TS25, RT-PCR) PMID:22154759; (TS28, RT-PCR) PMID:22154759; 2 more
- Mdh2: (TS22, RNA in situ) PMID:17626619; (TS22, RNA in situ) PMID:14681479
- Rwdd2b: (TS28, RT-PCR) PMID:12466854
- Plekha3: (TS28, knock-in reporter) PMID:24194600
- Bace2: (TS22, RNA in situ) PMID:14681479
- Pip5k1a: (TS22, RNA in situ) PMID:14681479
- Nr1i2: (TS28, northern) PMID:9489701
- Pla2g3: (TS22, RNA in situ) PMID:14681479
- Zfp449: (TS28, RT-PCR) PMID:25546433
- Pibf1: (TS28, knock-in reporter) PMID:24194600
- Irx3: (TS23, RNA in situ) PMID:21267068; (TS21, RNA in situ) PMID:11520674
- Btg2: (TS23, RNA in situ) PMID:21267068; (TS28, northern); 2 more
- Ice2 (interactor of little elongation complex ELL subunit 2): (TS28, northern) PMID:11297529
- 2900026A02Rik: (TS23, RNA in situ) PMID:21267068
- Nckap1: (TS28, RT-PCR) PMID:19015308
- Atr: (TS28, knock-in reporter) PMID:24194600
- Pou5f1: (TS28, northern) PMID:12787504; (TS28, RT-PCR) PMID:12787504
- Pdk4: (TS28, RT-PCR) PMID:22154759; (TS25, RT-PCR) PMID:22154759; 2 more
- Alg10: (TS22, RNA in situ) PMID:14681479
- Cckbr: (TS28, northern) PMID:10860839; (TS23, RT-PCR) PMID:10860839; 2 more
- Loxl4: (TS28, knock-in reporter) PMID:24194600
- Degs2: (TS23, RNA in situ) PMID:21267068
- Mcm8: (TS23, RNA in situ) PMID:21267068
- Gucy1b1: (TS23, RNA in situ) PMID:21267068; (TS22, RNA in situ) PMID:14681479
- Glrx3: (TS28, northern) PMID:21575136
- Phf14: (TS28, northern) PMID:22730381
- Lmbr1 (limb region 1): (TS28, RT-PCR)
- Eif1ad (eukaryotic translation initiation factor 1A domain containing): (TS28, knock-in reporter) PMID:24194600
- Epha7: (TS22, RNA in situ) PMID:14681479
- Abr: (TS23, RNA in situ) PMID:21267068
- Cript: (TS28, knock-in reporter) PMID:24194600
- C2cd2: (TS28, RT-PCR) PMID:12466854
- Hadh: (TS22, RNA in situ) PMID:14681479; (TS23, RNA in situ) PMID:21267068
- Afmid: (TS28, knock-in reporter) PMID:24194600
- Tmem235: (TS28, RT-PCR) PMID:21276448
- Mrps27: (TS23, RNA in situ) PMID:21267068
- Col1a2: (TS28, knock-in reporter) PMID:24194600
- Vcam1: (TS28, immunohistochemistry) PMID:7526952
- Gpt: (TS28, knock-in reporter) PMID:24194600
- Loricrin: (TS21, RNA in situ) PMID:41155247; (TS28, knock-in reporter) PMID:24194600
- Rnmt: (TS28, knock-in reporter) PMID:24194600
- Atp2b1 (ATPase, Ca++ transporting, plasma membrane 1): (TS28, knock-in reporter) PMID:24194600; (TS22, RNA in situ) PMID:14681479
- Sbsn: (TS28, RNA in situ) PMID:12228223
- Adgrg5: (TS28, knock-in reporter) PMID:24194600
- Fhdc1: (TS28, RT-PCR) PMID:26272686
- Spcs1: (TS22, RNA in situ) PMID:14681479
- Nf2: (TS22, RNA in situ) PMID:14681479
- Arih2: (TS28, knock-in reporter) PMID:24194600
- Nudt14: (TS28, knock-in reporter) PMID:24194600
- Rbbp7: (TS22, western) PMID:12376095
- Gnai1: (TS28, knock-in reporter) PMID:24194600
- Tecr: (TS22, RNA in situ) PMID:14681479
- Mir145a: (TS23, RNA in situ) PMID:21267068
- Ecscr: (TS28, RT-PCR) PMID:19416853; (TS28, northern) PMID:19416853
- Tnfrsf1a: (TS28, knock-in reporter) PMID:24194600
- Tpcn2: (TS28, knock-in reporter) PMID:24194600
- Zfp106: (TS28, RT-PCR) PMID:27418600; (TS28, northern) PMID:27418600
- Ccny (cyclin Y): (TS28, western) PMID:27203244
- Polr2b: (TS22, RNA in situ) PMID:14681479
- Uqcrc2: (TS22, RNA in situ) PMID:14681479
- Chsy1: (TS22, RNA in situ) PMID:14681479
- Fermt3: (TS28, northern) PMID:16876785
- Erg: (TS28, RT-PCR) PMID:12466854; (TS22, RNA in situ) PMID:14681479; 1 more
- Casp12: (TS28, RT-PCR)
- Nfe2l2: (TS18, RT-PCR) PMID:16971476; (TS23, RNA in situ) PMID:21267068; 6 more
- Gstp1: (TS22, RNA in situ) PMID:14681479
- Hemgn: (TS28, knock-in reporter) PMID:24194600
- Atg3: (TS28, knock-in reporter) PMID:24194600
- Cry2: (TS22, RNA in situ) PMID:14681479
- Mtcl1: (TS23, RNA in situ) PMID:21267068
- Dnajc7: (TS28, knock-in reporter) PMID:24194600
- Afg1l: (TS28, RT-PCR) PMID:12079282
- Ccn1 (cellular communication network factor 1): (TS22, RNA in situ) PMID:14681479
- Chil4 (chitinase-like 4): (TS28, RT-PCR) PMID:25294623
- Fastkd5: (TS28, knock-in reporter) PMID:24194600
- Myh14: (TS28, western) PMID:14594953; (TS23, RNA in situ) PMID:21267068
- Pfkfb2: (TS22, RNA in situ) PMID:14681479
- Rilpl1: (TS28, knock-in reporter) PMID:24194600
- Ins1: (TS25, RT-PCR) PMID:12702762
- Fat4: (TS28, RT-PCR) PMID:16059920
- Me1: (TS27, RT-PCR) PMID:22154759; (TS25, RT-PCR) PMID:22154759; 1 more
- Prss12: (TS28, RT-PCR)
- Inppl1: (TS28, RT-PCR) PMID:10610720
- Slc6a9 (solute carrier family 6 (neurotransmitter transporter, glycine), member 9): (TS28, RT-PCR)
- Tgm1 (transglutaminase 1, K polypeptide): (TS23, RNA in situ) PMID:21267068
- Irx5: (TS21, RNA in situ) PMID:11520674
- Nnt: (TS22, RNA in situ) PMID:14681479
- Dnm3os: (TS28, RT-PCR) PMID:20534588
- Bnip5 (BCL2 interacting protein 5): (TS28, knock-in reporter) PMID:24194600
- S100a1: (TS21, RNA in situ) PMID:41155247
- Clca3a2: (TS28, RT-PCR) PMID:11483609
- Dpy19l4: (TS28, northern) PMID:11297529
- Rad54b: (TS22, RNA in situ) PMID:14681479
- Hmg20a: (TS23, RNA in situ) PMID:21267068
- Htra4: (TS28, RT-PCR) PMID:26353049
- Htr7: (TS28, RT-PCR)
- Stambp: (TS28, knock-in reporter) PMID:24194600
- Gjc1: (TS28, knock-in reporter) PMID:24194600
- Cyp2b19 (cytochrome P450, family 2, subfamily b, polypeptide 19): (TS22, RNA in situ) PMID:14681479
- Cyp3a11: (TS28, RT-PCR) PMID:22154759; (TS25, RT-PCR) PMID:22154759; 2 more
- Bgn: (TS28, northern) PMID:11152695
